Organism: Homo sapiens
Source: CellMarker 2.0
Tissue: Bone marrow
Condition: Colorectal Cancer

Marker genes (4):
- CD3: experiment (PMID 35422106)
- CD4 (CD4 molecule): experiment (PMID 35422106)
- FOXP3 (forkhead box P3): experiment (PMID 35422106)
- IL2RA (interleukin 2 receptor subunit alpha): reported as CD25; experiment (PMID 35422106)

Cell type: Memory regulatory T cell, Bone marrow, Colorectal Cancer
Cell Ontology: CL:0002678
Papers: Membrane marker selection for segmenting single cell spatial proteomics data. Nature communications 2022 (PMID 35422106)
